Coffin-Lowry syndrome
Mus musculus, Alliance of Genome Resources disease annotations

A syndrome that is characterized by skeletal malformations, growth retardation, hearing deficit, paroxysmal movement disorders, and cognitive impairment in affected males and some carrier females, and has material basis in mutation in the RSK2 gene on chromosome Xp22.

Identifier: DOID:3783
Synonyms: CLS; Coffin syndrome; mental retardation with osteocartilaginous abnormalities
Parent terms: is a X-linked dominant disease; is a syndrome; is a X-Linked Intellectual Developmental Disorders
Evidence codes: IEA electronic annotation; TAS traceable author statement

Associated genes (4):
- Rps6ka1 (ribosomal protein S6 kinase A1): implicated via orthology, IEA based on S6kII (Dme)
- Rps6ka2 (ribosomal protein S6 kinase A2): implicated via orthology, IEA based on S6kII (Dme)
- Rps6ka3 (ribosomal protein S6 kinase A3): implicated, TAS (Rps6ka3<tm1Ljg>) PMID:12765942; TAS (Rps6ka3<tm1Ljg>) PMID:11113183; TAS (Rps6ka3<tm1.1Kry>) PMID:15109498; 2 more | implicated via orthology, IEA based on RPS6KA3 (Hsa), S6kII (Dme)
- Rps6ka6 (ribosomal protein S6 kinase A6): implicated via orthology, IEA based on S6kII (Dme)
